regulation of release of sequestered calcium ion into cytosol
Danio rerio, Gene Ontology annotations

Any process that modulates the frequency, rate or extent of the release into the cytosolic compartment of calcium ions sequestered in the endoplasmic reticulum or mitochondria.

Identifier: GO:0051279
Synonyms: regulation of calcium ion (Ca2+) mobilization; regulation of calcium mobilization; regulation of cytoplasmic release of sequestered calcium ion (Ca2+); regulation of cytoplasmic release of stored calcium ion (Ca2+); regulation of release of stored calcium ion (Ca2+) into cytoplasm; regulation of release of stored calcium ion (Ca2+) into cytosol
Parent terms: is a regulation of calcium ion transmembrane transport
Regulates: regulates release of sequestered calcium ion into cytosol
Child terms with annotated genes: regulation of release of sequestered calcium ion into cytosol by sarcoplasmic reticulum (5); positive regulation of release of sequestered calcium ion into cytosol (2); regulation of ryanodine-sensitive calcium-release channel activity (1)
Aspect: biological process
Evidence codes: IMP mutant phenotype; ISS sequence or structural similarity

Genes annotated directly (2):
- tmem38a (transmembrane protein 38A): involved in, ISS
- bcl2l10 (BCL2 like 10): acts upstream of or within, IMP PMID:21571223

Further genes annotated to more specific terms (8):
casq1a, selenon, aplnra, stac3, aplnrb, si:ch211-266g18.10, casq1b, akap6
